Organism: Caenorhabditis elegans
Source: Alliance of Genome Resources disease annotations
Evidence codes: IEA electronic annotation

Associated genes (6):
- csb-1 (DNA repair and recombination protein RAD54-like): implicated via orthology, IEA based on ERCC6 (Hsa)
- F53H4.6 (DNA repair and recombination protein RAD54-like): implicated via orthology, IEA based on ERCC6 (Hsa)
- gpx-3 (Glutathione peroxidase 3): implicated via orthology, IEA based on GPX1 (Hsa)
- gst-10 (Glutathione S-transferase P 10;glutathione transferase): implicated via orthology, IEA based on GSTM1 (Hsa), GSTM3 (Hsa)
- gst-23 (Glutathione S-transferase): implicated via orthology, IEA based on GSTM1 (Hsa)
- xpg-1 (XPG (Xeroderma Pigmentosum group G) DNA repair gene homolog): implicated via orthology, IEA based on ERCC5 (Hsa)

Further genes annotated to more specific terms (21):
ctl-3 trf-2 xdh-1 ubr-5 ctl-2 mkk-4 adah-1 gad-3 sek-6 set-16 ctl-1 plc-3 mlh-1 let-23 zmp-5 cdc-73 tcab-1 pes-1 msh-2 cki-2 F15E6.6

Disease: larynx cancer
A respiratory system cancer that is located in the larynx.
Identifier: DOID:2596
Synonyms: laryngeal cancer; laryngeal cancers; larynx cancers; malignant laryngeal neoplasm
Parent terms: is a respiratory system cancer; is a Laryngeal Neoplasms
Child terms with annotated genes: glottis cancer (1); laryngeal carcinoma (21)
